Organism: Danio rerio
Source: ZFIN single-gene phenotypes, by affected structure or process
Aspect: zebrafish anatomy

Genes whose perturbation gives this phenotype (5):
- fn1a (fibronectin 1a): (morphology) s843Tg + MO3-fn1a ZDB-PUB-120905-5
- dld (deltaD): (increased length) dld<tr233/tr233> ZDB-PUB-100726-2
- chrd (chordin): (decreased size) chrd<tt250/tt250> ZDB-PUB-970210-8; (decreased size) chrd<tm84/tm84> ZDB-PUB-970210-8
- mib1 (MIB E3 ubiquitin protein ligase 1): (increased length) mib1<ta52b/ta52b> ZDB-PUB-100726-2
- aldh1a2 (aldehyde dehydrogenase 1 family, member A2): (somitogenesis increased duration) WT + MO1-aldh1a2 ZDB-PUB-140116-2

Phenotype: somite 4
Undifferentiated mesodermal component of early trunk segment 4 or metamere, derived from paraxial mesoderm; forms the myotome, sclerotome and perhaps dermatome.
Identifier: ZFA:0000857
Parent terms: is a somite
